Gene set: GOBP_ANTIFUNGAL_INNATE_IMMUNE_RESPONSE
Species: Homo sapiens
Database: MSigDB 2026.2.Hs, GO biological process
Description: antifungal innate immune response
Exact source: GO:0061760

Members (26):
- CX3CR1 (C-X3-C motif chemokine receptor 1)
- CARD9 (caspase recruitment domain family member 9)
- CLEC4A (C-type lectin domain family 4 member A)
- DEFB136 (defensin beta 136)
- CLEC4E (C-type lectin domain family 4 member E)
- MYO1F (myosin IF)
- RARRES2 (retinoic acid receptor responder 2)
- CLEC4D (C-type lectin domain family 4 member D)
- RNASE8 (ribonuclease A family member 8)
- FAM3A (FAM3 metabolism regulating signaling molecule A)
- DEFB106B (defensin beta 106B)
- BCL10 (BCL10 immune signaling adaptor)
- CLEC6A (C-type lectin domain containing 6A)
- GAPDH (glyceraldehyde-3-phosphate dehydrogenase)
- PLA2G5 (phospholipase A2 group V)
- USP15 (ubiquitin specific peptidase 15)
- PLCG2 (phospholipase C gamma 2)
- DEFB4A (defensin beta 4A)
- DCD (dermcidin)
- DEFB119 (defensin beta 119)
- TRIM62 (tripartite motif containing 62)
- SPI1 (Spi-1 proto-oncogene)
- DEFB106A (defensin beta 106A)
- DEFB114 (defensin beta 114)
- CLEC4C (C-type lectin domain family 4 member C)
- CLEC7A (C-type lectin domain containing 7A)
